Relations of Homo sapiens TACSTD2 in curated interaction databases, through Pathway Commons

TACSTD2 interacts with AHCTF1 (BioGRID) [PMID 33961781]; ALG2 (BioGRID) [PMID 33961781]; AP3S1 (BioGRID) [PMID 33961781]; ARFGEF3 (BioGRID) [PMID 33961781]; ATF2 (IntAct/BioGRID) [PMID 22304920]; ATP6V1A (IntAct) [PMID 21674799]; ATP6V1B1 (BioGRID) [PMID 21674799]; BTBD1 (BioGRID) [PMID 33961781]; CAND2 (BioGRID) [PMID 33961781]; CCNYL1 (BioGRID) [PMID 33961781]; CELSR2 (BioGRID) [PMID 33961781]; CIP2A (BioGRID) [PMID 33961781]; CLDN1 (IntAct) [PMID 20651236]; CLDN4 (IntAct) [PMID 20651236]; CLDN7 (IntAct/BioGRID) [PMID 20651236, 33961781]; CNOT8 (BioGRID) [PMID 33961781]; COG3 (BioGRID) [PMID 33961781]; COG5 (BioGRID) [PMID 33961781]; CPD (BioGRID) [PMID 33961781]; CYP8B1 (IntAct/BioGRID) [PMID 28514442, 33961781]; DAGLB (BioGRID) [PMID 33961781]; DCAF1 (BioGRID) [PMID 33961781]; DDX20 (BioGRID) [PMID 33961781]; DEPDC1 (BioGRID) [PMID 33961781]; DOP1A (BioGRID) [PMID 33961781].
TACSTD2 interacts with EIF2B1 (BioGRID) [PMID 33961781]; EIF2B2 (BioGRID) [PMID 33961781]; EIF2B3 (BioGRID) [PMID 33961781]; EIF2B4 (BioGRID) [PMID 33961781]; EIF2B5 (BioGRID) [PMID 33961781]; ESR1 (IntAct/BioGRID) [PMID 31527615]; ESR2 (BioGRID) [PMID 29509190]; EXOC5 (BioGRID) [PMID 33961781]; EXOC6 (BioGRID) [PMID 33961781]; EXOC7 (BioGRID) [PMID 33961781]; FAM114A2 (BioGRID) [PMID 33961781]; FASTKD1 (BioGRID) [PMID 33961781]; FIRRM (BioGRID) [PMID 33961781]; GABBR2 (BIND) [PMID 15660124]; GEMIN2 (BioGRID) [PMID 33961781]; GEMIN4 (BioGRID) [PMID 33961781]; GPC1 (BioGRID) [PMID 27576135]; GPD1L (BioGRID) [PMID 33961781]; GSDME (BioGRID) [PMID 33961781]; HEATR3 (BioGRID) [PMID 33961781]; HEATR6 (BioGRID) [PMID 33961781]; HIP1R (BioGRID) [PMID 33961781]; HNRNPAB (IntAct/BioGRID) [PMID 30021884]; HRAS (BioGRID) [PMID 30639242]; HUS1 (BioGRID) [PMID 33961781].
TACSTD2 interacts with HYCC1 (BioGRID) [PMID 33961781]; INIP (BioGRID) [PMID 33961781]; INTS2 (BioGRID) [PMID 33961781]; INTS3 (BioGRID) [PMID 33961781]; INTS4 (BioGRID) [PMID 33961781]; INTS5 (BioGRID) [PMID 33961781]; INTS7 (BioGRID) [PMID 33961781]; IPO11 (BioGRID) [PMID 33961781]; IPO13 (BioGRID) [PMID 33961781]; ITPK1 (BioGRID) [PMID 33961781]; KIAA1586 (BioGRID) [PMID 33961781]; KIF14 (BioGRID) [PMID 33961781]; KRTAP1-3 (IntAct/BioGRID) [PMID 32296183]; KRTAP10-8 (IntAct/BioGRID) [PMID 32296183]; KRTAP5-2 (IntAct/BioGRID) [PMID 32296183]; LCE2C (IntAct) [PMID 32296183]; MAD2L2 (BioGRID) [PMID 33961781]; MBNL1 (BioGRID) [PMID 33961781]; MDN1 (BioGRID) [PMID 33961781]; MED16 (BioGRID) [PMID 33961781]; MED24 (BioGRID) [PMID 33961781]; MON2 (BioGRID) [PMID 33961781]; MTCH1 (BioGRID) [PMID 33961781]; MTOR (BioGRID) [PMID 33961781]; NARS2 (BioGRID) [PMID 33961781].
TACSTD2 interacts with NCAPH2 (BioGRID) [PMID 33961781]; NF1 (BioGRID) [PMID 33961781]; NRSN2 (BioGRID) [PMID 33961781]; NSUN3 (BioGRID) [PMID 33961781]; NUP160 (BioGRID) [PMID 33961781]; NUP85 (BioGRID) [PMID 33961781]; NUP98 (BioGRID) [PMID 33961781]; PHC3 (BioGRID) [PMID 35831314]; POLE2 (BioGRID) [PMID 33961781]; PRAME (BioGRID) [PMID 33961781]; RABGAP1 (BioGRID) [PMID 33961781]; RABGAP1L (BioGRID) [PMID 33961781]; RANBP6 (BioGRID) [PMID 33961781]; RHBDD1 (BioGRID) [PMID 33961781]; RIMOC1 (BioGRID) [PMID 33961781]; RNF213 (BioGRID) [PMID 33961781]; RPTOR (BioGRID) [PMID 33961781]; RTTN (BioGRID) [PMID 33961781]; SAAL1 (BioGRID) [PMID 33961781]; SACS (BioGRID) [PMID 33961781]; SARM1 (BioGRID) [PMID 33961781]; SDK2 (BioGRID) [PMID 33961781]; SETX (BioGRID) [PMID 33961781]; SFTPC (BioGRID) [PMID 33961781]; SGSM3 (BioGRID) [PMID 33961781].
TACSTD2 interacts with SLC45A4 (BioGRID) [PMID 33961781]; SLX4IP (BioGRID) [PMID 31495888]; SOX2 (BioGRID) [PMID 34732716]; SRRT (BioGRID) [PMID 33961781]; ST6GALNAC6 (BioGRID) [PMID 33961781]; STK17B (BioGRID) [PMID 33961781]; TBC1D15 (BioGRID) [PMID 33961781]; TBC1D22A (BioGRID) [PMID 33961781]; TBC1D22B (BioGRID) [PMID 33961781]; TBC1D8 (BioGRID) [PMID 33961781]; TBC1D9B (BioGRID) [PMID 33961781]; THADA (BioGRID) [PMID 33961781]; TIMELESS (BioGRID) [PMID 33961781]; TJP1 (IntAct) [PMID 20651236]; TNFSF9 (BioGRID) [PMID 33961781]; TNPO1 (BioGRID) [PMID 33961781]; TNPO2 (BioGRID) [PMID 33961781]; TNPO3 (BioGRID) [PMID 33961781]; TTI1 (BioGRID) [PMID 33961781]; TTI2 (BioGRID) [PMID 33961781]; TUBB1 (BioGRID) [PMID 33961781]; TUBB3 (BioGRID) [PMID 33961781]; TYK2 (BioGRID) [PMID 33961781]; UBE3C (BioGRID) [PMID 33961781]; UNC5C (BioGRID) [PMID 33961781].
TACSTD2 interacts with URB1 (BioGRID) [PMID 33961781]; USP22 (BioGRID) [PMID 33961781]; USP27X (BioGRID) [PMID 33961781]; VARS2 (BioGRID) [PMID 33961781]; WDFY3 (BioGRID) [PMID 33961781]; XPO4 (BioGRID) [PMID 33961781]; XPO6 (BioGRID) [PMID 33961781]; ZNG1A (BioGRID) [PMID 33961781].